GO term: UDP-N-acetylgalactosamine metabolic process
Species: Xenopus tropicalis
Database: Gene Ontology annotations
Description: The chemical reactions and pathways involving UDP-N-acetylgalactosamine, a substance composed of N-acetylgalactosamine, a common structural unit of oligosaccharides, in glycosidic linkage with uridine diphosphate.
Identifier: GO:0019276
Synonyms: UDP-N-acetylgalactosamine metabolism
Parent terms: is a amino sugar metabolic process; is a nucleotide-sugar metabolic process
Aspect: biological process
Evidence codes: IBA biological aspect of ancestor; IEA electronic annotation

Genes annotated directly (2):
- b4galnt2 (beta-1,4-N-acetyl-galactosaminyl transferase 2): involved in, IBA
- extl2 (exostosin-like glycosyltransferase 2): acts upstream of or within, IEA
